microRNA set: hsa00270 Cysteine and methionine metabolism
Species: Homo sapiens
Database: miEAA, miRWalk Pathways mature

microRNAs (76):
hsa-miR-34a-5p hsa-miR-155-5p hsa-miR-93-3p hsa-miR-615-3p hsa-miR-1260b hsa-miR-26a-5p hsa-miR-29c-3p hsa-miR-369-5p hsa-miR-1-3p hsa-miR-877-3p hsa-miR-192-5p hsa-miR-769-5p hsa-miR-20a-5p hsa-miR-301b-3p hsa-miR-143-3p hsa-miR-18a-3p hsa-miR-93-5p hsa-miR-1229-3p hsa-let-7b-5p hsa-miR-375-3p hsa-miR-326 hsa-miR-148b-3p hsa-miR-324-3p hsa-miR-23a-3p hsa-miR-30a-5p
hsa-miR-762 hsa-miR-140-5p hsa-miR-324-5p hsa-miR-16-5p hsa-miR-197-3p hsa-miR-935 hsa-miR-17-3p hsa-miR-652-3p hsa-miR-10a-5p hsa-miR-320c hsa-miR-106b-5p hsa-miR-191-5p hsa-miR-196a-5p hsa-miR-484 hsa-miR-342-3p hsa-miR-125a-5p hsa-miR-194-5p hsa-miR-7-1-3p hsa-miR-766-3p hsa-miR-7-5p hsa-miR-193b-3p hsa-miR-186-5p hsa-miR-148a-3p hsa-miR-378a-3p hsa-miR-152-3p
hsa-miR-744-5p hsa-miR-33a-5p hsa-miR-186-3p hsa-miR-100-5p hsa-miR-124-3p hsa-miR-331-3p hsa-miR-335-5p hsa-miR-196b-5p hsa-miR-101-3p hsa-miR-17-5p hsa-miR-126-3p hsa-miR-26b-5p hsa-miR-106b-3p hsa-let-7c-5p hsa-miR-215-5p hsa-miR-455-3p hsa-miR-320a-3p hsa-miR-29b-3p hsa-miR-30b-5p hsa-miR-185-5p hsa-miR-29a-3p hsa-miR-92a-3p hsa-miR-221-3p hsa-miR-21-5p hsa-miR-149-5p
hsa-miR-423-5p
